Gene list: Orofaciodigital syndrome 6
Species: Homo sapiens
Database: Enrichr library Rare Diseases AutoRIF ARCHS4 Predictions
Set type: genes associated with a disease
Resource: https://amp.pharm.mssm.edu/geneshot/

Genes (200):
AC008072.1, AC156455.2, ADAMTSL3, AGO3, ALG14, AP002962.1, AP006285.1, AP006285.2, AP4S1, ARHGAP28, ASB3, ASPA, ATP1A4, C17orf75, C2orf81, C2orf92, C4orf36, CA5A, CA5B, CATIP, CATSPERG, CC2D2A, CCDC122, CCDC125, CCDC150,
CCDC169, CCDC30, CCDC90B, CDHR4, CDKL5, CEP112, CEP126, CFAP206, CFAP221, CFAP263, CFAP69, CFAP74, CFAP92, CHST6, CLN5, CNR2, CRX, CRYBB2P1, CTC-281F24.3, CTD-2521M24.4, CTD-2554C21.2, CYB5R5, DCDC1, DMAC2L, DNAAF1,
DNAH7, DNAL1, DRC8, DRC9, DZANK1, EFCAB11, EFCAB12, EFCAB3, EFCAB6, EFHC1, EPB41L4A, EPPIN, ERCC4, FAM221A, FAM227A, FAM228B, FAM47E, FBXO15, FBXO48, FOXL2NB, FRK, FSIP2, GPALPP1, GRAMD4P3, GSTO2,
GTF2IRD2, HCAR1, HELB, HERC2P5, HINFP, HNRNPA1P54, HTN1, ICA1L, IFT22, IFT38, IFT81, INO80C, INTU, KB-1980E6.2, KCNE4, KCNMB1, KCNV1, KIAA2012, KIR3DX1, LHFPL5, LINC02210, LRRC74B, LRTOMT, MCF2L2, MIPOL1,
MORN3, MPV17L, MTHFD2P1, MYCBPAP, MYO3B, NCMAP, NPFFR1, NPHP1, NWD1, NXNL2, ODF2L, OLA1P3, OPRD1, OR7D2, PAAF1, PCDHA4, PCDHB1, PCDHGA8, PDE6A, PDZD7, PGBD4, PGM5P2, PKD1L2, PLEKHA5, POU5F2,
PPIL6, PPP5D1P, RNFT2, RP11-111M22.2, RP11-153M7.3, RP11-15G8.1, RP11-307A17.2, RP11-455G16.1, RP11-551L14.4, RP5-1000K24.2, RPAP2, RPS6KA5, RSPH10B, RSPH10B2, SAG, SANBR, SHISA9, SLC14A2, SLC25A16, SLC35E3, SLC9A4, SPATA17, SPATA6L, SPEF2, STK33,
STPG1, SUZ12P1, TCAF2, TCF23, TCTN1, TCTN2, TEX9, TMEM212, TMEM213, TMEM232, TMEM67, TMEM68, TOGARAM2, TRIM72, TRIM73, TSLIG1, TSLIG3C, TSPAN19, UGGT2, USHBP1, WDPCP, WDR93, WTIP, XPNPEP3, XRCC2,
YWHAQP5, ZBTB20, ZBTB25, ZBTB8A, ZBTB8B, ZDHHC15, ZFP14, ZNF26, ZNF273, ZNF320, ZNF382, ZNF397, ZNF431, ZNF471, ZNF527, ZNF557, ZNF66, ZNF674, ZNF70, ZNF713, ZNF714, ZNF793, ZNF8, ZNF891, ZNF99
